# Chromosome 13q deletion

Organism: Homo sapiens
Source: Enrichr library Rare Diseases AutoRIF Gene Lists
Set type: genes associated with a disease
Resource: https://amp.pharm.mssm.edu/geneshot/

Genes (63):
AICDA ALG11 ATM ATP7B BAD BCL2 BCR BRCA2 CCND1 CCND2 CCND3 CD19 CD38 CD5 CKAP2 CNMD COL4A1 COL4A2 DCLK1 DHRS12 EDNRB EFNB2 ERCC5 ESD F10
F7 FGF14 GAS6 GPC5 GRK1 GUCY1B2 IGLL5 IRS2 JAK2 KRAS LCP1 LYN MDM2 MED4 MITF NOTCH1 NUFIP1 PAX3 PCDH8 PHF11 PTER RASA3 RB1 RCBTB1 SETDB2
SF3B1 SMAD9 SPRY2 SUCLA2 SUGT1 TFDP1 TP53 TP53INP1 TRIM13 VPS36 ZAP70 ZIC2 ZIC5
